septin cytoskeleton
Homo sapiens, Harmonizome dataset COMPARTMENTS Curated Protein Localization Evidence Scores

The part of the cytoskeleton (the internal framework of a cell) composed of septins and associated proteins. Includes septin cytoskeleton-associated complexes. (Gene Ontology, GO_0032156)

Set type: cellular component
Association: protein-cellular component associations by integrating evidence from manual literature curation
Measurement: association by literature curation

Genes (11):
SEPTIN12, SEPTIN10, SEPTIN11, SEPTIN2, SEPTIN3, SEPTIN1, SEPTIN6, SEPTIN7, SEPTIN5, SEPTIN8, SEPTIN14
